Compound: Vargatef
Species: Homo sapiens
Database: DSigDB
Evidence: ChEMBL activity

Targets (2):
- AKT1 (AKT serine/threonine kinase 1)
- KDR (kinase insert domain receptor)
